# estradiol 17-beta-dehydrogenase activity

Organism: Homo sapiens
Source: Harmonizome dataset GO Molecular Function Annotations 2015
Set type: molecular function

Catalysis of the reaction: estradiol-17-beta + NADP+ = estrone + NADPH + H+. (Gene Ontology, GO_0004303)

Genes (10):
RDH8 HSD17B6 HSD17B14 HSD17B7 HSD17B12 AKR1B15 HSD17B1 HSD17B2 HSD17B8 HSD17B11

Link: http://amigo.geneontology.org/amigo/term/GO:0004303
